# TG(18:0/14:0/18:1(9Z))[iso6]

Organism: Homo sapiens
Source: Harmonizome dataset HMDB Metabolites of Enzymes
Set type: metabolite
Association: protein-metabolite associations by manual literature curation
Measurement: association by literature curation

Genes (26):
- LPL (lipoprotein lipase)
- LIPF (lipase F, gastric type)
- PNLIPRP2 (pancreatic lipase related protein 2 (gene/pseudogene))
- P4HB (prolyl 4-hydroxylase subunit beta)
- PNLIPRP3 (pancreatic lipase related protein 3)
- MGLL (monoglyceride lipase)
- PNPLA2 (patatin like domain 2, triacylglycerol lipase)
- PNPLA4 (patatin like domain 4, phospholipase and triacylglycerol lipase)
- PNLIP (pancreatic lipase)
- DGAT1 (diacylglycerol O-acyltransferase 1)
- MOGAT2 (monoacylglycerol O-acyltransferase 2)
- MTTP (microsomal triglyceride transfer protein)
- CES1 (carboxylesterase 1)
- PNPLA3 (patatin like domain 3, 1-acylglycerol-3-phosphate O-acyltransferase)
- MOGAT3 (monoacylglycerol O-acyltransferase 3)
- CEL (carboxyl ester lipase)
- GPAT3 (glycerol-3-phosphate acyltransferase 3)
- DGAT2 (diacylglycerol O-acyltransferase 2)
- MOGAT1 (monoacylglycerol O-acyltransferase 1)
- LIPE (lipase E, hormone sensitive type)
- PLB1 (phospholipase B1)
- LIPG (lipase G, endothelial type)
- APOC2 (apolipoprotein C2)
- LIPC (lipase C, hepatic type)
- PLIN4 (perilipin 4)
- PNLIPRP1 (pancreatic lipase related protein 1)

Link: http://www.hmdb.ca/metabolites/HMDB10429
